Structure: embryonic hindgut (part 1 of 3)
Species: Drosophila melanogaster
Database: Alliance of Genome Resources curated wild-type expression
Description: Posterior region of the embryonic gut, posterior to the embryonic midgut. It is divided into 3 domains: small and large intestine and rectum. Border cells separate these three regions.
Identifier: FBbt:00005630
Parent terms: is a hindgut; part of presumptive embryonic/larval digestive system
Child terms with annotated genes: proctodeum (36); embryonic small intestine (47); embryonic large intestine (170); embryonic rectum (50); embryonic precursor of adult hindgut (47)

Genes expressed here (884):
- Abd-B: (embryonic stage 14, RNA in situ); (embryonic stage 15, RNA in situ); 2 more
- Ac78C: (embryonic stage 15, RNA in situ); (embryonic stage 16, RNA in situ); 2 more
- Acat2: (embryonic stage 14, RNA in situ); (embryonic stage 16, RNA in situ); 2 more
- Acbp1: (embryonic stage 16, RNA in situ); (embryonic stage 13, RNA in situ); 2 more
- Acsx1L: (embryonic stage 13, RNA in situ); (embryonic stage 16, RNA in situ); 2 more
- Acsx1R: (embryonic stage 16, RNA in situ); (embryonic stage 13, RNA in situ); 2 more
- Acsx4: (embryonic stage 16, RNA in situ); (embryonic stage 15, RNA in situ); 2 more
- Ada2a: (embryonic stage 15, RNA in situ); (embryonic stage 13, RNA in situ); 2 more
- Adck1 (aarF domain containing kinase 1): (embryonic stage 14, RNA in situ); (embryonic stage 15, RNA in situ); 2 more
- Adf1: (embryonic stage 15, RNA in situ); (embryonic stage 16, RNA in situ); 2 more
- Afg3l2: (embryonic stage 16, RNA in situ); (embryonic stage 15, RNA in situ); 2 more
- Agps: (embryonic stage 13, RNA in situ); (embryonic stage 15, RNA in situ); 2 more
- Ahcy: (embryonic stage 15, RNA in situ); (embryonic stage 16, RNA in situ); 2 more
- AIMP1: (embryonic stage 16, RNA in situ); (embryonic stage 14, RNA in situ); 2 more
- Ak2: (embryonic stage 16, RNA in situ); (embryonic stage 14, RNA in situ); 2 more
- alpha-Est7: (embryonic stage 14, RNA in situ); (embryonic stage 16, RNA in situ); 2 more
- alpha-PheRS: (embryonic stage 13, RNA in situ); (embryonic stage 15, RNA in situ); 2 more
- alpha-Spec (alpha Spectrin): (embryonic stage 13, RNA in situ); (embryonic stage 15, RNA in situ); 2 more
- alphaTub85E: (embryonic stage 16, immunohistochemistry) PMID:2295363; (embryonic stage 13, immunohistochemistry) PMID:2295363; 3 more
- AMPdeam: (embryonic stage 16, RNA in situ); (embryonic stage 14, RNA in situ); 2 more
- Amph (Amphiphysin): (embryonic stage 14, RNA in situ); (embryonic stage 10, immunohistochemistry) PMID:11733051; 13 more
- Ance: (embryonic stage 16, RNA in situ); (embryonic stage 15, RNA in situ); 2 more
- anox: (embryonic stage 15, RNA in situ); (embryonic stage 16, RNA in situ); 2 more
- AnxB11: (embryonic stage 16, RNA in situ); (embryonic stage 14, RNA in situ); 2 more
- ap: (embryonic stage 13, RNA in situ); (embryonic stage 15, RNA in situ); 2 more
- Apc2: (embryonic stage, immunohistochemistry) PMID:10491393
- Aps: (embryonic stage 16, RNA in situ); (embryonic stage 14, RNA in situ); 2 more
- Arf6: (embryonic stage 16, RNA in situ); (embryonic stage 13, RNA in situ); 2 more
- Arp1: (embryonic stage 15, RNA in situ); (embryonic stage 14, RNA in situ); 2 more
- arr: (embryonic stage 13, RNA in situ); (embryonic stage 15, RNA in situ); 2 more
- Art3: (embryonic stage 14, RNA in situ); (embryonic stage 13, RNA in situ); 2 more
- AsnRS-m: (embryonic stage 16, RNA in situ); (embryonic stage 14, RNA in situ); 2 more
- ATbp ((A+T)-stretch binding protein): (embryonic stage 14, RNA in situ); (embryonic stage 15, RNA in situ); 2 more
- ath: (embryonic stage 16, RNA in situ); (embryonic stage 13, RNA in situ); 2 more
- atl: (embryonic stage 14, RNA in situ); (embryonic stage 15, RNA in situ); 2 more
- ATP6AP2 (ATPase H+ transporting accessory protein 2): (embryonic stage 13, RNA in situ); (embryonic stage 16, RNA in situ); 2 more
- ATP8A: (embryonic stage 15, RNA in situ); (embryonic stage 13, RNA in situ); 2 more
- ATPsynC (ATP synthase, subunit C): (embryonic stage 15, RNA in situ); (embryonic stage 16, RNA in situ); 2 more
- ATPsynF: (embryonic stage 16, RNA in situ); (embryonic stage 14, RNA in situ); 2 more
- ATPsynG: (embryonic stage 16, RNA in situ); (embryonic stage 13, RNA in situ); 2 more
- ATPsyngamma (ATP synthase, gamma subunit): (embryonic stage 14, RNA in situ); (embryonic stage 16, RNA in situ); 2 more
- ATPsynO: (embryonic stage 13, RNA in situ); (embryonic stage 15, RNA in situ); 2 more
- aus: (embryonic stage 15, RNA in situ); (embryonic stage 13, RNA in situ); 2 more
- bab2: (embryonic stage 13, RNA in situ); (embryonic stage 15, RNA in situ); 2 more
- babos: (embryonic stage 13, RNA in situ); (embryonic stage 14, RNA in situ); 2 more
- Baldspot: (embryonic stage 14, RNA in situ); (embryonic stage 15, RNA in situ); 2 more
- Bap60: (embryonic stage 16, RNA in situ); (embryonic stage 15, RNA in situ); 2 more
- bbg (big bang): (embryonic stage 16, RNA in situ); (embryonic stage 15, RNA in situ); 2 more
- BckdhA: (embryonic stage 13, RNA in situ); (embryonic stage 14, RNA in situ); 2 more
- Best2: (embryonic stage 14, RNA in situ); (embryonic stage 13, RNA in situ); 2 more
- beta-Spec: (embryonic stage 12, immunohistochemistry) PMID:7925008; (embryonic stage 11, immunohistochemistry) PMID:7925008; 3 more
- BI-1: (embryonic stage 15, RNA in situ); (embryonic stage 13, RNA in situ); 2 more
- BicD: (embryonic stage 14, RNA in situ); (embryonic stage 13, RNA in situ); 2 more
- Blimp-1 (Blimp-1): (embryonic stage 13, RNA in situ); (embryonic stage 15, RNA in situ); 2 more
- blo: (embryonic stage 13, RNA in situ); (embryonic stage 14, RNA in situ); 2 more
- boi: (embryonic stage 15, RNA in situ); (embryonic stage 16, RNA in situ); 2 more
- bond (james bond): (embryonic stage 13, RNA in situ); (embryonic stage 16, RNA in situ); 3 more
- bou: (embryonic stage 16, RNA in situ); (embryonic stage 13, RNA in situ); 2 more
- bowl: (embryonic stage 15, RNA in situ); (embryonic stage 13, RNA in situ); 3 more
- brk (brinker): (embryonic stage 9, RNA in situ) PMID:17190812; (embryonic stage 10, RNA in situ) PMID:22898294
- bru1: (embryonic stage 15, RNA in situ); (embryonic stage 13, RNA in situ); 2 more
- Btk: (embryonic stage 15, RNA in situ); (embryonic stage 16, RNA in situ); 2 more
- btsz: (embryonic stage 16, RNA in situ); (embryonic stage 13, RNA in situ); 2 more
- byn (brachyenteron): (embryonic stage 12, RNA in situ) PMID:22898294; (embryonic stage 14, in situ reporter) PMID:11784087; 46 more
- bys: (embryonic stage 13, RNA in situ); (embryonic stage 16, RNA in situ); 2 more
- CaBP1: (embryonic stage 16, RNA in situ); (embryonic stage 15, RNA in situ); 2 more
- cad: (embryonic stage 14, RNA in situ); (embryonic stage 15, RNA in situ); 2 more
- Cad74A: (embryonic stage 15, RNA in situ); (embryonic stage 13, RNA in situ); 2 more
- Cad96Ca: (embryonic stage 16, RNA in situ); (embryonic stage 15, RNA in situ); 2 more
- Calr: (embryonic stage 15, RNA in situ) PMID:14508319
- CanB2: (embryonic stage 13, RNA in situ); (embryonic stage 15, RNA in situ); 2 more
- capt: (embryonic stage 13, RNA in situ); (embryonic stage 15, RNA in situ); 2 more
- capu: (embryonic stage 15, RNA in situ); (embryonic stage 16, RNA in situ); 2 more
- Cat: (embryonic stage 13, RNA in situ); (embryonic stage 16, RNA in situ); 2 more
- cbt: (embryonic stage 13, immunohistochemistry) PMID:21109026; (embryonic stage 14, immunohistochemistry) PMID:21109026; 5 more
- Cchl (Cytochrome c heme lyase): (embryonic stage 16, RNA in situ); (embryonic stage 13, RNA in situ); 2 more
- CCT2: (embryonic stage 14, RNA in situ); (embryonic stage 13, RNA in situ); 2 more
- CCT3: (embryonic stage 14, RNA in situ); (embryonic stage 15, RNA in situ); 2 more
- CCT4: (embryonic stage 16, RNA in situ); (embryonic stage 13, RNA in situ); 2 more
- CCT5: (embryonic stage 16, RNA in situ); (embryonic stage 14, RNA in situ); 2 more
- CCT6: (embryonic stage 13, RNA in situ); (embryonic stage 14, RNA in situ); 2 more
- CCT8: (embryonic stage 16, RNA in situ); (embryonic stage 14, RNA in situ); 2 more
- Cda5: (embryonic stage 14, RNA in situ); (embryonic stage 13, RNA in situ); 2 more
- Cdc42 (Cell division cycle 42): (embryonic stage 13, RNA in situ); (embryonic stage 16, RNA in situ); 2 more
- Cdk2: (embryonic stage 15, RNA in situ); (embryonic stage 13, RNA in situ); 2 more
- CDK2AP1: (embryonic stage 16, RNA in situ); (embryonic stage 15, RNA in situ); 2 more
- CenB1A: (embryonic stage 14, RNA in situ); (embryonic stage 13, RNA in situ); 2 more
- Cerk: (embryonic stage 13, RNA in situ); (embryonic stage 14, RNA in situ); 2 more
- CG10086: (embryonic stage 14, RNA in situ); (embryonic stage 15, RNA in situ); 2 more
- CG10171: (embryonic stage 15, RNA in situ); (embryonic stage 14, RNA in situ); 2 more
- CG10341: (embryonic stage 15, RNA in situ); (embryonic stage 16, RNA in situ); 2 more
- CG10527: (embryonic stage 13, RNA in situ); (embryonic stage 14, RNA in situ); 2 more
- CG10565: (embryonic stage 15, RNA in situ); (embryonic stage 13, RNA in situ); 2 more
- CG10638: (embryonic stage 16, RNA in situ); (embryonic stage 13, RNA in situ); 2 more
- CG10654: (embryonic stage 14, RNA in situ); (embryonic stage 16, RNA in situ); 2 more
- CG10669: (embryonic stage 16, RNA in situ); (embryonic stage 13, RNA in situ); 2 more
- CG1074 (uncharacterized protein): (embryonic stage 15, RNA in situ); (embryonic stage 16, RNA in situ); 2 more
- CG10939 (uncharacterized protein): (embryonic stage 15, RNA in situ); (embryonic stage 16, RNA in situ); 2 more
- CG10962: (embryonic stage 13, RNA in situ); (embryonic stage 14, RNA in situ); 2 more
- CG11069: (embryonic stage 16, RNA in situ); (embryonic stage 13, RNA in situ); 2 more
- CG11076 (uncharacterized protein): (embryonic stage 15, RNA in situ); (embryonic stage 13, RNA in situ); 2 more
- CG11089: (embryonic stage 13, RNA in situ); (embryonic stage 15, RNA in situ); 2 more
- CG11147: (embryonic stage 13, RNA in situ); (embryonic stage 15, RNA in situ); 2 more
- CG11200: (embryonic stage 14, RNA in situ); (embryonic stage 13, RNA in situ); 2 more
- CG11267: (embryonic stage 14, RNA in situ); (embryonic stage 16, RNA in situ); 2 more
- CG11275: (embryonic stage 15, RNA in situ); (embryonic stage 14, RNA in situ); 2 more
- CG11353: (embryonic stage 16, RNA in situ); (embryonic stage 15, RNA in situ); 2 more
- CG1136: (embryonic stage 16, RNA in situ); (embryonic stage 14, RNA in situ); 2 more
- CG11417: (embryonic stage 15, RNA in situ); (embryonic stage 14, RNA in situ); 2 more
- CG11444: (embryonic stage 14, RNA in situ); (embryonic stage 13, RNA in situ); 2 more
- CG11771: (embryonic stage 14, RNA in situ); (embryonic stage 13, RNA in situ); 2 more
- CG11980: (embryonic stage 15, RNA in situ); (embryonic stage 14, RNA in situ); 2 more
- CG12128: (embryonic stage 14, RNA in situ); (embryonic stage 16, RNA in situ); 2 more
- CG12177: (embryonic stage 16, RNA in situ); (embryonic stage 14, RNA in situ); 2 more
- CG12268: (embryonic stage 16, RNA in situ); (embryonic stage 14, RNA in situ); 2 more
- CG12288: (embryonic stage 15, RNA in situ); (embryonic stage 16, RNA in situ); 2 more
- CG12384: (embryonic stage 16, RNA in situ); (embryonic stage 13, RNA in situ); 2 more
- CG12576: (embryonic stage 16, RNA in situ); (embryonic stage 15, RNA in situ); 2 more
- CG12581: (embryonic stage 16, RNA in situ); (embryonic stage 13, RNA in situ); 2 more
- CG12592: (embryonic stage 16, RNA in situ); (embryonic stage 14, RNA in situ); 2 more
- CG1273: (embryonic stage 16, RNA in situ); (embryonic stage 14, RNA in situ); 2 more
- CG12746: (embryonic stage 13, RNA in situ); (embryonic stage 14, RNA in situ); 2 more
- CG12909: (embryonic stage 13, RNA in situ); (embryonic stage 16, RNA in situ); 2 more
- CG13004: (embryonic stage 16, RNA in situ); (embryonic stage 15, RNA in situ); 2 more
- CG13005 (uncharacterized protein): (embryonic stage 15, RNA in situ); (embryonic stage 14, RNA in situ); 2 more
- CG13082: (embryonic stage 14, RNA in situ); (embryonic stage 13, RNA in situ); 2 more
- CG13217 (uncharacterized protein): (embryonic stage 15, RNA in situ); (embryonic stage 13, RNA in situ); 2 more
- CG13220: (embryonic stage 13, RNA in situ); (embryonic stage 16, RNA in situ); 2 more
- CG13284: (embryonic stage 16, RNA in situ); (embryonic stage 15, RNA in situ); 2 more
- CG13295: (embryonic stage 14, RNA in situ); (embryonic stage 15, RNA in situ); 2 more
- CG13313: (embryonic stage 14, RNA in situ); (embryonic stage 13, RNA in situ); 2 more
- CG13377 (uncharacterized protein): (embryonic stage 13, RNA in situ); (embryonic stage 15, RNA in situ); 2 more
- CG13506: (embryonic stage 13, RNA in situ); (embryonic stage 16, RNA in situ); 2 more
- CG13607: (embryonic stage 13, RNA in situ); (embryonic stage 16, RNA in situ); 2 more
- CG13631 (uncharacterized protein): (embryonic stage 13, RNA in situ); (embryonic stage 16, RNA in situ); 2 more
- CG13698: (embryonic stage 13, RNA in situ); (embryonic stage 14, RNA in situ); 2 more
- CG1371 (uncharacterized protein): (embryonic stage 16, RNA in situ); (embryonic stage 15, RNA in situ); 2 more
- CG13850: (embryonic stage 15, RNA in situ); (embryonic stage 13, RNA in situ); 2 more
- CG13875: (embryonic stage 13, RNA in situ); (embryonic stage 14, RNA in situ); 2 more
- CG14110: (embryonic stage 14, RNA in situ); (embryonic stage 13, RNA in situ); 2 more
- CG1416: (embryonic stage 16, RNA in situ); (embryonic stage 15, RNA in situ); 2 more
- CG14270: (embryonic stage 13, RNA in situ); (embryonic stage 16, RNA in situ); 2 more
- CG14419: (embryonic stage 14, RNA in situ); (embryonic stage 15, RNA in situ); 2 more
- CG14626 (uncharacterized protein): (embryonic stage 14, RNA in situ); (embryonic stage 15, RNA in situ); 2 more
- CG14636: (embryonic stage 13, RNA in situ); (embryonic stage 14, RNA in situ); 2 more
- CG14712: (embryonic stage 14, RNA in situ); (embryonic stage 15, RNA in situ); 2 more
- CG14721: (embryonic stage 14, RNA in situ); (embryonic stage 16, RNA in situ); 2 more
- CG14805: (embryonic stage 13, RNA in situ); (embryonic stage 15, RNA in situ); 2 more
- CG14860: (embryonic stage 14, RNA in situ); (embryonic stage 13, RNA in situ); 2 more
- CG14866: (embryonic stage 16, RNA in situ); (embryonic stage 15, RNA in situ); 2 more
- CG14960: (embryonic stage 13, RNA in situ); (embryonic stage 14, RNA in situ); 2 more
- CG15005 (uncharacterized protein): (embryonic stage 16, RNA in situ); (embryonic stage 13, RNA in situ); 2 more
- CG15118: (embryonic stage 16, RNA in situ); (embryonic stage 14, RNA in situ); 2 more
- CG1529: (embryonic stage 13, RNA in situ); (embryonic stage 16, RNA in situ); 2 more
- CG15861: (embryonic stage 14, RNA in situ); (embryonic stage 13, RNA in situ); 2 more
- CG1598: (embryonic stage 15, RNA in situ); (embryonic stage 16, RNA in situ); 2 more
- CG1671: (embryonic stage 16, RNA in situ); (embryonic stage 13, RNA in situ); 2 more
- CG16786: (embryonic stage 15, RNA in situ); (embryonic stage 16, RNA in situ); 2 more
- CG16787 (uncharacterized protein): (embryonic stage 16, RNA in situ); (embryonic stage 15, RNA in situ); 2 more
- CG16820: (embryonic stage 15, RNA in situ); (embryonic stage 16, RNA in situ); 2 more
- CG17032: (embryonic stage 13, RNA in situ); (embryonic stage 14, RNA in situ); 2 more
- CG17121: (embryonic stage 14, RNA in situ); (embryonic stage 13, RNA in situ); 2 more
- CG17124: (embryonic stage 15, RNA in situ); (embryonic stage 14, RNA in situ); 2 more
- CG17271: (embryonic stage 13, RNA in situ); (embryonic stage 14, RNA in situ); 2 more
- CG17272: (embryonic stage 15, RNA in situ); (embryonic stage 16, RNA in situ); 2 more
- CG17544: (embryonic stage 15, RNA in situ); (embryonic stage 14, RNA in situ); 2 more
- CG17593: (embryonic stage 16, RNA in situ); (embryonic stage 13, RNA in situ); 2 more
- CG17600: (embryonic stage 15, RNA in situ); (embryonic stage 13, RNA in situ); 2 more
- CG1764 (uncharacterized protein): (embryonic stage 16, RNA in situ); (embryonic stage 13, RNA in situ); 2 more
- CG17646: (embryonic stage 15, RNA in situ); (embryonic stage 13, RNA in situ); 2 more
- CG17776 (uncharacterized protein): (embryonic stage 14, RNA in situ); (embryonic stage 16, RNA in situ); 2 more
- CG17780: (embryonic stage 15, RNA in situ); (embryonic stage 13, RNA in situ); 2 more
- CG17781 (uncharacterized protein): (embryonic stage 16, RNA in situ); (embryonic stage 14, RNA in situ); 2 more
- CG17786: (embryonic stage 14, RNA in situ); (embryonic stage 15, RNA in situ); 2 more
- CG17834: (embryonic stage 14, RNA in situ); (embryonic stage 15, RNA in situ); 2 more
- CG1785: (embryonic stage 14, RNA in situ); (embryonic stage 13, RNA in situ); 2 more
- CG17896: (embryonic stage 13, RNA in situ); (embryonic stage 15, RNA in situ); 2 more
- CG1806: (embryonic stage 16, RNA in situ); (embryonic stage 14, RNA in situ); 2 more
- CG18273: (embryonic stage 15, RNA in situ); (embryonic stage 16, RNA in situ); 2 more
- CG18507: (embryonic stage 15, RNA in situ); (embryonic stage 14, RNA in situ); 2 more
- CG18549: (embryonic stage 14, RNA in situ); (embryonic stage 15, RNA in situ); 2 more
- CG2120: (embryonic stage 15, RNA in situ); (embryonic stage 13, RNA in situ); 2 more
- CG2246 (uncharacterized protein): (embryonic stage 16, RNA in situ); (embryonic stage 14, RNA in situ); 2 more
- CG2812: (embryonic stage 13, RNA in situ); (embryonic stage 15, RNA in situ); 2 more
- CG30116: (embryonic stage 15, RNA in situ); (embryonic stage 13, RNA in situ); 2 more
- CG30159: (embryonic stage 16, RNA in situ); (embryonic stage 15, RNA in situ); 2 more
- CG30269: (embryonic stage 13, RNA in situ); (embryonic stage 15, RNA in situ); 2 more
- CG30427: (embryonic stage 16, RNA in situ); (embryonic stage 13, RNA in situ); 2 more
- CG3097: (embryonic stage 16, RNA in situ); (embryonic stage 13, RNA in situ); 2 more
- CG31038: (embryonic stage 13, RNA in situ); (embryonic stage 15, RNA in situ); 2 more
- CG31098: (embryonic stage 13, RNA in situ); (embryonic stage 16, RNA in situ); 2 more
- CG31100: (embryonic stage 14, RNA in situ); (embryonic stage 13, RNA in situ); 2 more
- CG31121: (embryonic stage 15, RNA in situ); (embryonic stage 13, RNA in situ); 2 more
- CG31145: (embryonic stage 14, RNA in situ); (embryonic stage 16, RNA in situ); 2 more
- CG31198: (embryonic stage 14, RNA in situ); (embryonic stage 16, RNA in situ); 2 more
- CG31321: (embryonic stage 13, RNA in situ); (embryonic stage 16, RNA in situ); 2 more
- CG31344: (embryonic stage 13, RNA in situ); (embryonic stage 16, RNA in situ); 2 more
- CG31381: (embryonic stage 13, RNA in situ); (embryonic stage 14, RNA in situ); 2 more
- CG31643: (embryonic stage 16, RNA in situ); (embryonic stage 14, RNA in situ); 2 more
- CG3168 (uncharacterized protein): (embryonic stage 13, RNA in situ); (embryonic stage 15, RNA in situ); 2 more
- CG31689: (embryonic stage 13, RNA in situ); (embryonic stage 14, RNA in situ); 2 more
- CG31808: (embryonic stage 16, RNA in situ); (embryonic stage 14, RNA in situ); 2 more
- CG3184: (embryonic stage 14, RNA in situ); (embryonic stage 15, RNA in situ); 2 more
- CG31871: (embryonic stage 15, RNA in situ); (embryonic stage 16, RNA in situ); 2 more
- CG32137: (embryonic stage 16, RNA in situ); (embryonic stage 14, RNA in situ); 2 more
- CG3224: (embryonic stage 14, RNA in situ); (embryonic stage 16, RNA in situ); 2 more
- CG32278: (embryonic stage 14, RNA in situ); (embryonic stage 15, RNA in situ); 2 more
- CG32344: (embryonic stage 15, RNA in situ); (embryonic stage 14, RNA in situ); 2 more
- CG32473: (embryonic stage 15, RNA in situ); (embryonic stage 16, RNA in situ); 2 more
- CG32625: (embryonic stage 13, RNA in situ); (embryonic stage 14, RNA in situ); 2 more
- CG32855: (embryonic stage 13, RNA in situ); (embryonic stage 16, RNA in situ); 2 more
- CG3328: (embryonic stage 13, RNA in situ); (embryonic stage 15, RNA in situ); 6 more
- CG33672: (embryonic stage 13, RNA in situ); (embryonic stage 15, RNA in situ); 2 more
- CG34132: (embryonic stage 15, RNA in situ); (embryonic stage 13, RNA in situ); 2 more
- CG34179: (embryonic stage 15, RNA in situ); (embryonic stage 14, RNA in situ); 2 more
- CG3529: (embryonic stage 13, RNA in situ); (embryonic stage 16, RNA in situ); 2 more
- CG3588: (embryonic stage 16, RNA in situ); (embryonic stage 13, RNA in situ); 2 more
- CG3734: (embryonic stage 14, RNA in situ); (embryonic stage 13, RNA in situ); 2 more
- CG3792: (embryonic stage 13, RNA in situ); (embryonic stage 15, RNA in situ); 2 more
- CG3902: (embryonic stage 14, RNA in situ); (embryonic stage 16, RNA in situ); 2 more
- CG4069: (embryonic stage 15, RNA in situ); (embryonic stage 14, RNA in situ); 2 more
- CG42374: (embryonic stage 13, RNA in situ); (embryonic stage 16, RNA in situ); 2 more
- CG42497: (embryonic stage 15, RNA in situ); (embryonic stage 16, RNA in situ); 2 more
- CG42507: (embryonic stage 16, RNA in situ); (embryonic stage 14, RNA in situ); 2 more
- CG42663: (embryonic stage 14, RNA in situ); (embryonic stage 16, RNA in situ); 2 more
- CG42673: (embryonic stage 14, RNA in situ); (embryonic stage 13, RNA in situ); 2 more
- CG42837: (embryonic stage 15, RNA in situ); (embryonic stage 16, RNA in situ); 2 more
- CG4324: (embryonic stage 16, RNA in situ); (embryonic stage 15, RNA in situ); 2 more
- CG43333: (embryonic stage 15, RNA in situ); (embryonic stage 16, RNA in situ); 2 more
- CG43366: (embryonic stage 16, RNA in situ); (embryonic stage 14, RNA in situ); 2 more
- CG43394: (embryonic stage 16, RNA in situ); (embryonic stage 14, RNA in situ); 2 more
- CG43861: (embryonic stage 13, RNA in situ); (embryonic stage 16, RNA in situ); 2 more
- CG4440: (embryonic stage 15, RNA in situ); (embryonic stage 16, RNA in situ); 2 more
- CG44774: (embryonic stage 16, RNA in situ); (embryonic stage 15, RNA in situ); 2 more
- CG45064: (embryonic stage 15, RNA in situ); (embryonic stage 13, RNA in situ); 2 more
- CG45065 (uncharacterized protein): (embryonic stage 13, RNA in situ); (embryonic stage 16, RNA in situ); 2 more
- CG4679: (embryonic stage 16, RNA in situ); (embryonic stage 13, RNA in situ); 2 more
- CG4702: (embryonic stage 13, RNA in situ); (embryonic stage 15, RNA in situ); 2 more
- CG4914: (embryonic stage 14, RNA in situ); (embryonic stage 13, RNA in situ); 2 more
- CG4951: (embryonic stage 13, RNA in situ); (embryonic stage 16, RNA in situ); 2 more
- CG4972: (embryonic stage 13, RNA in situ); (embryonic stage 16, RNA in situ); 2 more
- CG5021: (embryonic stage 15, RNA in situ); (embryonic stage 14, RNA in situ); 2 more
- CG5033: (embryonic stage 14, RNA in situ); (embryonic stage 15, RNA in situ); 2 more
- CG5087: (embryonic stage 15, RNA in situ); (embryonic stage 14, RNA in situ); 2 more
- CG5114: (embryonic stage 15, RNA in situ); (embryonic stage 14, RNA in situ); 2 more
- CG5282: (embryonic stage 16, RNA in situ); (embryonic stage 15, RNA in situ); 2 more
- CG5381: (embryonic stage 15, RNA in situ); (embryonic stage 16, RNA in situ); 2 more
- CG5504: (embryonic stage 13, RNA in situ); (embryonic stage 16, RNA in situ); 2 more
- CG5885: (embryonic stage 14, RNA in situ); (embryonic stage 16, RNA in situ); 2 more
- CG5928: (embryonic stage 13, RNA in situ); (embryonic stage 16, RNA in situ); 2 more
- CG5989: (embryonic stage 15, RNA in situ); (embryonic stage 13, RNA in situ); 2 more
- CG6028: (embryonic stage 16, RNA in situ); (embryonic stage 14, RNA in situ); 2 more
- CG6040: (embryonic stage 14, RNA in situ); (embryonic stage 13, RNA in situ); 2 more
- CG6055: (embryonic stage 16, RNA in situ); (embryonic stage 14, RNA in situ); 2 more
- CG6178: (embryonic stage 15, RNA in situ); (embryonic stage 14, RNA in situ); 2 more
- CG6337: (embryonic stage 14, RNA in situ); (embryonic stage 13, RNA in situ); 2 more
- CG6398: (embryonic stage 14, RNA in situ); (embryonic stage 13, RNA in situ); 2 more
- CG6847: (embryonic stage 15, RNA in situ); (embryonic stage 13, RNA in situ); 2 more
- CG6937: (embryonic stage 15, RNA in situ); (embryonic stage 14, RNA in situ); 2 more
- CG6984: (embryonic stage 17, RNA in situ) PMID:15304339; (embryonic stage 16, RNA in situ) PMID:15304339; 6 more
- CG7179: (embryonic stage 13, RNA in situ); (embryonic stage 15, RNA in situ); 2 more
- CG7182: (embryonic stage 16, RNA in situ); (embryonic stage 13, RNA in situ); 2 more
- CG7215: (embryonic stage 16, RNA in situ); (embryonic stage 14, RNA in situ); 2 more
- CG7519: (embryonic stage 16, RNA in situ); (embryonic stage 13, RNA in situ); 2 more
- CG7567: (embryonic stage 16, RNA in situ); (embryonic stage 13, RNA in situ); 2 more
- CG7675: (embryonic stage 13, RNA in situ); (embryonic stage 15, RNA in situ); 2 more
- CG7778: (embryonic stage 16, RNA in situ); (embryonic stage 13, RNA in situ); 2 more
- CG7841: (embryonic stage 14, RNA in situ); (embryonic stage 13, RNA in situ); 2 more
- CG7920: (embryonic stage 14, RNA in situ); (embryonic stage 16, RNA in situ); 2 more
- CG7987: (embryonic stage 15, RNA in situ); (embryonic stage 16, RNA in situ); 2 more
- CG7997: (embryonic stage 15, RNA in situ); (embryonic stage 13, RNA in situ); 2 more
- CG8229: (embryonic stage 14, RNA in situ); (embryonic stage 13, RNA in situ); 2 more
- CG8303: (embryonic stage 16, RNA in situ); (embryonic stage 15, RNA in situ); 2 more
- CG8306: (embryonic stage 14, RNA in situ); (embryonic stage 13, RNA in situ); 2 more
- CG8468: (embryonic stage 16, RNA in situ); (embryonic stage 13, RNA in situ); 2 more
- CG8547: (embryonic stage 16, RNA in situ); (embryonic stage 14, RNA in situ); 2 more
- CG8635: (embryonic stage 15, RNA in situ); (embryonic stage 16, RNA in situ); 2 more
- CG8728: (embryonic stage 15, RNA in situ); (embryonic stage 14, RNA in situ); 2 more
- CG8788: (embryonic stage 15, RNA in situ); (embryonic stage 14, RNA in situ); 2 more
- CG8818: (embryonic stage 16, RNA in situ); (embryonic stage 14, RNA in situ); 2 more
- CG8839: (embryonic stage 13, RNA in situ); (embryonic stage 16, RNA in situ); 2 more
- CG9175: (embryonic stage 14, RNA in situ); (embryonic stage 13, RNA in situ); 2 more
- CG9281: (embryonic stage 13, RNA in situ); (embryonic stage 14, RNA in situ); 2 more
- CG9300: (embryonic stage 16, RNA in situ); (embryonic stage 14, RNA in situ); 2 more
- CG9302: (embryonic stage 13, RNA in situ); (embryonic stage 15, RNA in situ); 2 more
- CG9518: (embryonic stage 16, RNA in situ); (embryonic stage 13, RNA in situ); 2 more
- CG9577 (uncharacterized protein): (embryonic stage 14, RNA in situ); (embryonic stage 15, RNA in situ); 2 more
- CG9581: (embryonic stage 14, RNA in situ); (embryonic stage 16, RNA in situ); 2 more
- CG9628: (embryonic stage 14, RNA in situ); (embryonic stage 15, RNA in situ); 2 more
- CG9630 (uncharacterized protein): (embryonic stage 13, RNA in situ); (embryonic stage 14, RNA in situ); 2 more
- CG9743: (embryonic stage 15, RNA in situ); (embryonic stage 14, RNA in situ); 2 more
- CG9747: (embryonic stage 13, RNA in situ); (embryonic stage 14, RNA in situ); 2 more
- CG9799: (embryonic stage 14, RNA in situ); (embryonic stage 15, RNA in situ); 2 more
- chas: (embryonic stage 15, RNA in situ); (embryonic stage 14, RNA in situ); 2 more
- Chc: (embryonic stage 15, immunohistochemistry); (embryonic stage 14, immunohistochemistry); 1 more
- Chchd2: (embryonic stage 16, RNA in situ); (embryonic stage 13, RNA in situ); 2 more
- Chchd3 (Coiled-coil-helix-coiled-coil-helix domain containing 3): (embryonic stage 14, RNA in situ); (embryonic stage 15, RNA in situ); 2 more
